SP3 (Sp3 transcription factor) (part 2 of 2)
Homo sapiens, TFLink, small- and large-scale evidence

Targets, continued:
MTO1, MTOR, MTR, MTRES1, MTRF1, MTRF1L, MTRFR, MTRR, MUC2, MUC4, MUC5AC, MUC6, MUTYH, MVD, MX1, MXD1, MXD3, MXI1, MYADM, MYBL1, MYC, MYCBP, MYCBP2, MYCL, MYCN,
MYDGF, MYEOV, MYG1, MYH10, MYH14, MYH9, MYL12A, MYL12B, MYL5, MYL6, MYLIP, MYLK, MYNN, MYO10, MYO15A, MYO15B, MYO18A, MYO1C, MYO5C, MYO9A, MYO9B, MYORG, MYPOP, MYSM1, MZF1,
MZT2B, N4BP2L1, N4BP2L2, NAA10, NAA15, NAA30, NAA35, NAA38, NAA60, NAA80, NAB2, NABP1, NACA, NACAD, NACC1, NADK, NADK2, NAGK, NAGLU, NAGPA, NAIF1, NAMPT, NANOS1, NANOS3, NAP1L4,
NAPA, NAPB, NAPEPLD, NAPG, NAPRT, NARF, NARS1, NASP, NAT1, NAT14, NAT9, NAV2, NAXD, NBAS, NBEAL2, NBPF11, NBPF12, NBPF14, NBPF19, NBR1, NCAM1, NCAPD2, NCAPD3, NCAPG2, NCBP1,
NCBP2, NCBP2AS2, NCBP3, NCDN, NCKAP5L, NCOA2, NCOA3, NCOA4, NCOA6, NCOA7, NCOR1, NDC1, NDC80, NDE1, NDFIP2, NDOR1, NDRG1, NDRG4, NDST2, NDUFA10, NDUFA11, NDUFA12, NDUFA13, NDUFA3, NDUFA5,
NDUFA6, NDUFA7, NDUFA8, NDUFA9, NDUFAF2, NDUFAF3, NDUFAF5, NDUFAF6, NDUFAF7, NDUFAF8, NDUFB5, NDUFB6, NDUFB7, NDUFC1, NDUFC2, NDUFC2-KCTD14, NDUFS2, NDUFS3, NDUFV1, NDUFV2, NEBL, NECAP1, NECAP2, NECTIN2, NECTIN3,
NEDD1, NEDD4L, NEDD8, NEDD8-MDP1, NEFH, NEIL2, NEIL3, NEK5, NEK7, NELFB, NELFCD, NELFE, NEMP2, NENF, NES, NET1, NEU3, NEURL1B, NEURL2, NEURL4, NEUROD2, NEUROG1, NEXMIF, NF2, NFAT5,
NFATC2IP, NFATC4, NFE2L2, NFE2L3, NFIA, NFIB, NFIC, NFIX, NFKB1, NFKB2, NFKBIB, NFKBIE, NFKBIL1, NFRKB, NFU1, NFX1, NFXL1, NFYA, NGLY1, NGRN, NHLRC3, NHP2, NHSL1, NHSL2, NHSL3,
NIBAN1, NIBAN3, NICN1, NID1, NIFK, NIM1K, NIPAL3, NIPSNAP1, NIT1, NIT2, NKAIN3, NKAPD1, NKIRAS1, NKIRAS2, NKX2-1, NKX2-2, NKX2-8, NLE1, NLGN1, NLGN2, NLK, NLN, NLRP1, NLRP14, NMB,
NMD3, NME2, NME7, NMNAT1, NMRAL1, NMRK1, NMRK2, NMT1, NMT2, NOAZFP, NOC2L, NOC3L, NOC4L, NOL12, NOL3, NOL4L, NOL9, NOLC1, NOP10, NOP14, NOP16, NOP2, NOP53, NOP9, NOPCHAP1,
NOS3, NOSIP, NOTCH1, NOTCH2, NOTCH2NLA, NOX4, NOXA1, NPAS1, NPC1, NPC2, NPHP1, NPHP3, NPHP4, NPIPB2, NPM1, NPM3, NPNT, NPR2, NPRL2, NPTN, NPW, NQO1, NQO2, NR1D1, NR1D2,
NR1H2, NR1H3, NR2C1, NR2C2, NR2F1, NR2F2, NR2F6, NR3C2, NRBP1, NRCAM, NRDC, NRDE2, NREP, NRG1, NRG2, NRGN, NRIP1, NRL, NRM, NRP1, NRXN2, NSA2, NSDHL, NSFL1C, NSL1,
NSMCE2, NSMF, NSRP1, NSUN2, NSUN6, NT5C, NT5C2, NT5DC3, NTAN1, NTAQ1, NTMT1, NTNG1, NTNG2, NTPCR, NTRK1, NTS, NUB1, NUBP2, NUCB1, NUCB2, NUCKS1, NUCLEOLIN, NUDC, NUDCD1, NUDT10,
NUDT13, NUDT14, NUDT16, NUDT18, NUDT19, NUDT2, NUDT21, NUDT3, NUDT4, NUDT4B, NUDT6, NUDT7, NUDT9, NUF2, NUMA1, NUMB, NUP133, NUP155, NUP160, NUP188, NUP205, NUP214, NUP42, NUP43, NUS1,
NUTF2, NUTM1, NVL, NXF1, NXN, NXNL2, NXPH4, NXT1, NXT2, NYAP1, OAF, OARD1, OAS3, OAT, OAZ1, OBSCN-AS1, OBSL1, OCA2, OCC1, OCIAD2, ODAD1, ODAD3, ODAD4, ODF2, ODR4,
OGA, OGFOD1, OGFOD2, OGFR, OGFRL1, OGT, OLA1, OLIG1, OLIG2, ONECUT2, OPA1, OPA3, OPN3, OPRL1, OPRM1, OPTN, ORAI1, ORC2, ORC3, ORC4, ORC5, ORMDL1, ORMDL2, OS9, OSBP,
OSBP2, OSBPL10, OSBPL11, OSBPL1A, OSBPL2, OSBPL3, OSBPL5, OSBPL7, OSBPL8, OSBPL9, OSCAR, OSCP1, OSER1, OSGIN1, OST4, OSTF1, OTOP2, OTUB1, OTUB2, OTUD1, OTUD4, OTUD6B, OTUD7B, OTULINL, OTX1,
OVCA2, OXCT1, OXLD1, OXR1, P2RX2, P2RX4, P2RX6, P3H1, P3H3, P4HA2, P4HA3, P4HB, PA2G4, PABIR2, PABIR3, PABPC1, PABPC1L, PABPN1, PACC1, PACRG, PACS1, PACSIN2, PADI1, PADI3, PADI4,
PAFAH1B1, PAFAH1B3, PAFAH2, PAICS, PAIP1, PAIP2B, PAK1, PAK2, PAK4, PAK5, PALD1, PALLD, PALM2AKAP2, PAM16, PANK1, PANK2, PANK3, PAPOLG, PAPSS2, PAQR4, PAQR5, PARD3, PARD6G, PARL, PARN,
PARP10, PARP11, PARP12, PARP3, PARP6, PASK, PATJ, PAX2, PAX3, PAX9, PBK, PBRM1, PBX1, PBX2, PBX4, PCBP2, PCBP3, PCBP4, PCCA, PCDH10, PCDH7, PCDH9, PCDHAC1, PCED1A, PCGF2,
PCGF3, PCLAF, PCMTD1, PCNA, PCNT, PCNX2, PCSK5, PCYOX1L, PCYT2, PDCD10, PDCD2, PDCD6, PDCD7, PDCL3, PDE12, PDE1B, PDE3A, PDE4DIP, PDE6D, PDGFB, PDIA3, PDIA4, PDIA5, PDIA6, PDK1,
PDK2, PDLIM3, PDLIM5, PDP1, PDPK1, PDPR, PDRG1, PDS5A, PDS5B, PDSS2, PDXDC1, PDXK, PDXP, PDZD2, PDZD7, PEAK1, PEF1, PELI1, PELI3, PELO, PELP1, PEPD, PER1, PER2, PER3,
PES1, PET100, PEX10, PEX11A, PEX11B, PEX14, PEX16, PEX19, PEX3, PFAS, PFDN2, PFDN4, PFDN5, PFDN6, PFKFB2, PFKFB3, PFKM, PFKP, PFN1, PGAM1, PGAP1, PGAP3, PGAP4, PGBD1, PGBD4,
PGF, PGK1, PGM1, PGM2, PGM2L1, PGM5, PGP, PGR, PGS1, PHAF1, PHB2, PHC1, PHETA1, PHF12, PHF13, PHF19, PHF20, PHF23, PHF5A, PHF6, PHF7, PHF8, PHGDH, PHIP, PHKB,
PHKG2, PHLDA1, PHLDA3, PHLDB1, PHLPP1, PHOSPHO1, PHOSPHO2, PHPT1, PHRF1, PHTF2, PHYH, PHYHIPL, PHYKPL, PI4K2A, PI4KA, PI4KB, PIAS1, PIAS3, PIAS4, PIBF1, PICALM, PICK1, PIDD1, PIERCE1, PIGH,
PIGK, PIGM, PIGP, PIGQ, PIGU, PIGX, PIH1D1, PIH1D2, PIK3AP1, PIK3C2B, PIK3C3, PIK3CA, PIK3CD, PIK3R1, PIK3R3, PIK3R5, PIKFYVE, PIM1, PIM2, PIM3, PIN1, PINX1, PIP4K2A, PIP4P1, PIP5K1B,
PIP5KL1, PIPOX, PIR, PISD, PITPNA, PITPNC1, PITRM1, PITX1, PITX2, PITX3, PJA1, PJA2, PJVK, PKD1, PKD1L2, PKIB, PKM, PKMYT1, PKN2, PKNOX1, PKP2, PLA2G15, PLA2G6, PLA2G7, PLAT,
PLAUR, PLBD2, PLCB3, PLCB4, PLCD1, PLCG1, PLCH2, PLCXD1, PLCXD2, PLD3, PLEKHA4, PLEKHA5, PLEKHA8, PLEKHB1, PLEKHG4B, PLEKHG5, PLEKHH2, PLEKHH3, PLEKHJ1, PLEKHM3, PLEKHO2, PLIN5, PLK1, PLK2, PLK3,
PLK4, PLLP, PLOD1, PLOD3, PLPP3, PLPP6, PLS3, PLSCR4, PLTP, PLXDC1, PLXNA4, PLXNB1, PLXND1, PMEL, PMEPA1, PML, PMM1, PMP22, PMPCA, PMS1, PMS2, PNCK, PNKD, PNKP, PNMA2,
PNPLA2, PNPLA3, PNPLA6, PNPLA7, PNPLA8, PNPT1, PNRC1, POC1A, POC5, POFUT2, POFUT4, POGK, POGLUT2, POGLUT3, POGZ, POLB, POLD2, POLD3, POLD4, POLDIP2, POLE, POLE2, POLE3, POLE4, POLG2,
POLH, POLI, POLK, POLL, POLM, POLN, POLQ, POLR1C, POLR1D, POLR1E, POLR1F, POLR1G, POLR1H, POLR2A, POLR2E, POLR2H, POLR2J, POLR2K, POLR2M, POLR3B, POLR3F, POLR3G, POLR3H, POLR3K, POMP,
POMT1, POP1, POP4, POP5, POR, PORCN, POU2F1, POU2F2, POU3F1, POU3F2, POU5F1, POU6F1, PPA1, PPARD, PPAT, PPCDC, PPCS, PPDPF, PPFIA1, PPFIA3, PPFIBP1, PPHLN1, PPIE, PPIF, PPIL4,
PPM1B, PPM1F, PPM1G, PPM1J, PPM1K, PPM1M, PPME1, PPP1CA, PPP1R10, PPP1R11, PPP1R12B, PPP1R12C, PPP1R13L, PPP1R14C, PPP1R15B, PPP1R16A, PPP1R18, PPP1R21, PPP1R35, PPP1R37, PPP1R3B, PPP1R7, PPP1R8, PPP2CA, PPP2CB,
PPP2R1B, PPP2R2C, PPP2R2D, PPP2R3B, PPP2R3C, PPP2R5B, PPP3CA, PPP3R1, PPP4R1, PPP4R3A, PPP4R3B, PPP4R4, PPP6C, PPP6R2, PPRC1, PPT1, PPTC7, PRADC1, PRAF2, PRC1, PRCC, PRCP, PRDM11, PRDM6, PRDX1,
PRDX2, PRDX4, PREB, PRELID2, PREPL, PRICKLE2, PRICKLE3, PRICKLE4, PRIM2, PRIMA1, PRIMPOL, PRKAA2, PRKACA, PRKAR1B, PRKCA, PRKCB, PRKCG, PRKCI, PRKCSH, PRKCZ, PRKD2, PRKDC, PRKN, PRKRA, PRKRIP1,
PRMT3, PRMT5, PROCA1, PROKR1, PRORP, PROSER1, PROSER3, PROX1, PRP4K, PRPF31, PRPF4, PRPF6, PRPS2, PRPSAP1, PRPSAP2, PRR11, PRR14, PRR14L, PRR29, PRR3, PRR35, PRR36, PRR5, PRR5-ARHGAP8, PRR5L,
PRRC2B, PRRG2, PRRX2, PRSS16, PRSS22, PRSS27, PRSS35, PRTFDC1, PRTG, PRUNE1, PRXL2A, PRXL2C, PSAP, PSD, PSEN1, PSEN2, PSG4, PSIP1, PSKH1, PSMA1, PSMA2, PSMA5, PSMA6, PSMB1, PSMB10,
PSMB4, PSMB5, PSMB7, PSMB8, PSMB9, PSMC2, PSMC4, PSMC5, PSMC6, PSMD1, PSMD11, PSMD12, PSMD14, PSMD2, PSMD3, PSMD6, PSMD9, PSME1, PSME2, PSMF1, PSMG1, PSMG2, PSMG4, PSPH, PSTK,
PTBP1, PTBP3, PTCD1, PTCD2, PTCH1, PTDSS2, PTEN, PTER, PTGER2, PTGER3, PTGES, PTGES2, PTGES3, PTGES3L, PTGFRN, PTGIR, PTGR2, PTK2B, PTK6, PTK7, PTMS, PTOV1, PTP4A1, PTP4A2, PTPMT1,
PTPN1, PTPN11, PTPN12, PTPN13, PTPN18, PTPN2, PTPN23, PTPN6, PTPRD, PTPRH, PTPRO, PTPRS, PTPRU, PTRH2, PTRHD1, PTTG1, PUF60, PUM2, PURB, PURG, PUSL1, PWWP2A, PWWP3A, PXMP2, PXMP4,
PXN, PXT1, PYROXD1, PYURF, QARS1, QRFPR, QSOX2, QTGAL, QTRT1, QTRT2, R3HCC1L, R3HDM2, RAB11A, RAB11B, RAB11FIP1, RAB11FIP2, RAB11FIP3, RAB11FIP4, RAB11FIP5, RAB14, RAB18, RAB1A, RAB1B, RAB22A, RAB23,
RAB26, RAB29, RAB2B, RAB30, RAB33B, RAB3A, RAB3D, RAB3IL1, RAB40B, RAB40C, RAB43, RAB5B, RAB5C, RAB5IF, RAB6A, RAB6B, RAB7A, RAB8B, RAB9A, RABEP1, RABEP2, RABEPK, RABGAP1L, RABGEF1, RABL3,
RAC1, RAC3, RACGAP1, RACK1, RAD1, RAD17, RAD18, RAD21, RAD21L1, RAD23B, RAD50, RAD51, RAD51AP2, RAD51B, RAD51D, RAD52, RADIL, RAF1, RAG1, RAI2, RALA, RALB, RALGAPA2, RALGAPB, RALGDS,
RALGPS1, RALY, RANBP1, RANBP10, RANBP17, RANBP6, RANBP9, RANGRF, RAP1GAP2, RAP1GDS1, RAP2A, RAP2B, RAPGEF3, RAPGEF6, RAPGEFL1, RARA, RARG, RARS2, RASA1, RASAL1, RASD1, RASGEF1A, RASGRP4, RASIP1, RASL10A,
RASL10B, RASL11A, RASSF1, RASSF10, RASSF2, RASSF7, RAVER1, RAVER2, RAX, RB1CC1, RBBP5, RBBP7, RBBP9, RBFA, RBFOX2, RBIS, RBKS, RBL1, RBM11, RBM15B, RBM18, RBM25, RBM27, RBM28, RBM34,
RBM39, RBM42, RBM4B, RBM8A, RBMS1, RBMS2, RBMX, RBMXL1, RBP1, RBPMS, RC3H1, RC3H2, RCAN1, RCAN2, RCC1L, RCC2, RCHY1, RCN2, RCOR1, RCOR3, RDH13, RDH14, RDM1, RECK, RECQL4,
RECQL5, REEP4, REEP5, RELA, RELB, RELL1, RELL2, REPS1, RESF1, RET, RETREG2, RETSAT, REX1BD, REXO4, REXO5, RFC1, RFC2, RFC5, RFESD, RFT1, RFWD3, RFX2, RFX3, RGCC, RGS10,
RGS12, RGS16, RGS19, RGS2, RGS3, RGS5, RHBDF1, RHBDF2, RHEB, RHEBL1, RHOA, RHOB, RHOBTB1, RHOBTB2, RHOC, RHOF, RHOV, RHPN1, RHPN2, RIC1, RIC8A, RIDA, RIF1, RILP, RILPL2,
RIMKLB, RIMOC1, RIMS3, RIOK3, RIPK1, RIPK4, RIT1, RLF, RLIG1, RMC1, RMDN1, RMDN3, RMI1, RMI2, RMND1, RMND5B, RMP64, RNASE4, RNASEH1, RNASEH2C, RNASEK, RNASEK-C17orf49, RND1, RND2, RNF10,
RNF103, RNF11, RNF111, RNF114, RNF126, RNF128, RNF13, RNF130, RNF138, RNF14, RNF141, RNF149, RNF150, RNF152, RNF157, RNF168, RNF170, RNF185, RNF187, RNF19A, RNF19B, RNF20, RNF215, RNF217, RNF24,
RNF26, RNF31, RNF32, RNF34, RNF43, RNF6, RNFT2, RNGTT, RNMT, RNPEP, ROBO3, ROCK2, ROGDI, ROM1, RORA, RP2, RPAP1, RPE, RPF2, RPGR, RPGRIP1L, RPIA, RPL10A, RPL11, RPL12,
RPL13A, RPL14, RPL15, RPL17, RPL17-C18orf32, RPL18, RPL18A, RPL21, RPL22, RPL23, RPL23A, RPL26, RPL27, RPL27A, RPL29, RPL3, RPL30, RPL31, RPL34, RPL35, RPL35A, RPL37, RPL38, RPL39L, RPL4,
RPL41, RPL5, RPL6, RPL7A, RPL8, RPLP0, RPLP1, RPP14, RPP21, RPP25L, RPP40, RPS10, RPS10-NUDT3, RPS12, RPS13, RPS14, RPS15, RPS15A, RPS16, RPS17, RPS18, RPS19, RPS19BP1, RPS2, RPS20,
RPS23, RPS24, RPS26, RPS27, RPS27L, RPS28, RPS3, RPS3A, RPS4X, RPS6, RPS6KA2, RPS6KA3, RPS6KA5, RPS6KB2, RPS7, RPS8, RPS9, RPTOR, RPUSD3, RPUSD4, RRAGA, RRAGB, RRAGC, RRAGD, RRAS,
RREB1, RRN3, RRP1, RRP12, RRP15, RRP7A, RRP8, RRP9, RRS1, RSBN1, RSBN1L, RSF1, RSL1D1, RSL24D1, RSPH1, RSRC2, RSRP1, RSU1, RTF1, RTKN, RTL8A, RTL8C, RTN4, RTN4R, RTN4RL1,
RTRAF, RTTN, RUBCNL, RUFY1, RUMY1, RUNDC1, RUNDC3A, RUNX1, RUNX3, RUSC1, RUSF1, RWDD1, RWDD4, RXFP4, RXRB, RXYLT1, RYBP, RYR1, RYR2, S100A10, S100A11, S100A2, S100A4, S1PR1, S1PR5,
SACK1D, SACK1E, SACK1H, SACM1L, SACS, SAE1, SALL2, SAMD10, SAMD11, SAMD4B, SAMM50, SAP130, SAP18, SAP30, SAP30BP, SAR1A, SAR1B, SARDH, SARNP, SARS1, SART3, SASS6, SAT1, SAXO1, SAXO2,
SAXO6, SBDS, SBF1, SBK1, SBNO1, SBNO2, SCAF1, SCAF11, SCAI, SCAMP4, SCAND3, SCAP, SCAPER, SCARB1, SCFD1, SCFD2, SCG3, SCIN, SCLT1, SCLY, SCN1B, SCN3B, SCN9A, SCNN1G, SCO2,
SCOC, SCPEP1, SCRIB, SCRN2, SCRN3, SCT, SCTR, SCYL2, SCYL3, SDCBP, SDE2, SDF4, SDHAF1, SDHAF2, SDHAF3, SDHAF4, SDHB, SDHC, SDK1, SDK2, SEC11A, SEC11C, SEC13, SEC14L1, SEC14L5,
SEC22A, SEC22B, SEC22C, SEC23A, SEC23B, SEC23IP, SEC24C, SEC61A2, SEC62, SECISBP2L, SEL1L, SELENBP1, SELENOF, SELENOH, SELENOI, SELENOK, SELENOO, SELENOP, SELENOS, SELENOW, SEMA3B, SEMA3G, SEMA4C, SEMA4D, SEMA4F,
SEMA6A, SEMA6C, SEMA7A, SENP1, SENP6, SENP7, SENP8, SEPSECS, SEPTIN1, SEPTIN10, SEPTIN11, SEPTIN4, SEPTIN6, SEPTIN7, SEPTIN8, SEPTIN9, SERBP1, SERF2, SERHL2, SERINC1, SERINC4, SERPINB8, SERPING1, SERPINI1, SERTAD2,
SESN1, SESN2, SESTD1, SET, SETD1A, SETD5, SETD7, SETD9, SETDB1, SETMAR, SETX, SF3A2, SF3A3, SF3B2, SF3B5, SF3B6, SFMBT2, SFN, SFPQ, SFSWAP, SFTPB, SFXN2, SFXN3, SGF29, SGK1,
SGK3, SGMS1, SGMS2, SGO1, SGO2, SGPP1, SGSM3, SGTA, SH2B1, SH2B3, SH2D3A, SH2D3C, SH2D5, SH2D6, SH3BGRL3, SH3BP1, SH3BP2, SH3BP5, SH3D19, SH3GL2, SH3GLB2, SH3KBP1, SH3YL1, SHC1, SHC2,
SHC4, SHISA7, SHKBP1, SIAE, SIAH2, SIDT2, SIGMAR1, SIK2, SIKE1, SIM1, SIM2, SIN3A, SIN3B, SIPA1L1, SIRAL1, SIRT1, SIRT2, SIRT4, SIRT6, SIRT7, SIX4, SKA2, SKAP2, SKI, SKIC2,
SKIC8, SKIDA1, SKIL, SKP1, SKP2, SLAIN1, SLAIN2, SLBP, SLC10A3, SLC12A2, SLC12A4, SLC12A5, SLC12A7, SLC15A4, SLC16A1, SLC16A13, SLC16A5, SLC16A6, SLC16A9, SLC17A7, SLC18B1, SLC19A1, SLC19A3, SLC1A3, SLC1A4,
SLC1A5, SLC22A11, SLC22A4, SLC23A2, SLC24A1, SLC24A4, SLC25A1, SLC25A16, SLC25A23, SLC25A25, SLC25A26, SLC25A28, SLC25A3, SLC25A30, SLC25A33, SLC25A37, SLC25A4, SLC25A40, SLC25A42, SLC25A44, SLC27A1, SLC27A3, SLC27A4, SLC29A4, SLC2A1,
SLC2A13, SLC2A4, SLC2A8, SLC30A10, SLC30A3, SLC30A5, SLC30A6, SLC30A7, SLC31A1, SLC32A1, SLC33A1, SLC33A2, SLC35A1, SLC35B1, SLC35C1, SLC35D1, SLC35D4, SLC35E2A, SLC35E2B, SLC35E4, SLC35F3, SLC35H1, SLC36A1, SLC36A4, SLC37A1,
SLC38A12, SLC38A2, SLC38A6, SLC38A9, SLC39A1, SLC39A11, SLC39A13, SLC39A14, SLC39A3, SLC39A4, SLC39A6, SLC39A7, SLC39A8, SLC3A2, SLC41A2, SLC43A1, SLC44A1, SLC44A3, SLC46A1, SLC48A1, SLC4A11, SLC4A1AP, SLC4A2, SLC4A3, SLC4A7,
SLC4A8, SLC50A1, SLC5A3, SLC5A6, SLC67A1, SLC68A1, SLC6A15, SLC6A17, SLC6A6, SLC6A8, SLC71A1, SLC71A2, SLC71A3P, SLC75A1, SLC7A7, SLC7A8, SLC8B1, SLC9A1, SLC9A2, SLC9A3, SLC9A5, SLC9A6, SLC9B1, SLC9D1, SLCO2A1,
SLFN11, SLFN5, SLIT1, SLMAP, SLU7, SLX9, SMAD3, SMAD7, SMAGP, SMAP2, SMARCA2, SMARCC1, SMARCC2, SMARCD2, SMARCE1, SMC4, SMC5, SMCR8, SMDT1, SMG1, SMG6, SMG7, SMIM1, SMIM10L2A, SMIM10L2B,
SMIM12, SMIM13, SMIM20, SMIM7, SMIM8, SMO, SMOC2, SMOX, SMPD1, SMPD3, SMPD4, SMPDL3B, SMS, SMTNL2, SMU1, SMYD5, SNAI1, SNAP29, SNAPC2, SNAPC3, SNCAIP, SNCB, SND1, SNED1, SNIP1,
SNRNP200, SNRNP25, SNRNP27, SNRNP40, SNRNP48, SNRNP70, SNRPA, SNRPA1, SNRPB, SNRPC, SNRPD3, SNRPE, SNRPF, SNTA1, SNTB2, SNUPN, SNX1, SNX10, SNX11, SNX16, SNX17, SNX21, SNX24, SNX25, SNX27,
SNX29, SNX3, SNX30, SNX33, SNX6, SNX8, SOAT1, SOCS1, SOCS2, SOCS3, SOCS4, SOCS5, SOCS7, SOHLH2, SORD, SOS1, SOS2, SOWAHB, SOWAHC, SOWAHD, SOX12, SOX13, SOX18, SOX7, SOX8,
SP1, SP110, SP4, SP7, SPA17, SPAG1, SPAG16, SPAG17, SPAG4, SPAG5, SPAG8, SPAG9, SPAST, SPATA13, SPATA2, SPATA24, SPATA33, SPATS2L, SPC24, SPC25, SPCS2, SPCS3, SPECC1, SPEG, SPG7,
SPHK1, SPHK2, SPIN1, SPIN2B, SPIN3, SPINK2, SPINT2, SPIRE1, SPMIP4, SPMIP6, SPMIP8, SPNS1, SPOCD1, SPOUT1, SPPL2A, SPPL2B, SPPL3, SPR, SPRED1, SPRING, SPRY1, SPRY2, SPRY3, SPRY4, SPRYD4,
SPSB2, SPSB3, SPTAN1, SPTBN1, SPTBN4, SPTLC1, SQSTM1, SRBD1, SRC, SRCAP, SRCIN1, SRD5A1, SREBF1, SREK1IP1, SRFBP1, SRGAP2, SRGAP3, SRM, SRP14, SRP54, SRP68, SRP9, SRPK1, SRPRA, SRR,
SRRD, SRRM1, SRRM2, SRSF2, SRSF3, SRSF4, SRSF5, SS18L2, SSBP1, SSBP2, SSBP3, SSH2, SSH3, SSR1, SSR2, SSR3, SSX2IP, ST13, ST20, ST3GAL2, ST6GALNAC2, ST6GALNAC6, STAC, STAG1, STAG3,
STAMBP, STAP2, STARD3, STARD4, STARD5, STARD6, STARD7, STARD8, STAT1, STAT2, STAT3, STAT6, STAU1, STAU2, STEAP1, STIL, STIM1, STIM2, STIP1, STK10, STK11, STK11IP, STK17B, STK25, STK26,
STK32A, STK32C, STK38, STK38L, STK4, STK40, STKLD1, STMN1, STMN3, STMP1, STN1, STOM, STOML1, STOX2, STPG1, STRADB, STRAP, STRN, STRN3, STRN4, STT3A, STUB1, STX10, STX11, STX12,
STX16, STX16-NPEPL1, STX18, STX1A, STX2, STX3, STX6, STX7, STX8, STXBP2, STXBP4, STXBP5L, STYK1, STYX, SUCLG2, SUDS3, SUFU, SUGCT, SUGP1, SUGP2, SUGT1, SULT6B1, SUN1, SUN2, SUPT16H,
SUPT4H1, SUPT5H, SUPT7L, SUPV3L1, SURF1, SURF2, SURF4, SUV39H1, SVBP, SVIP, SVOP, SWI5, SWT1, SYAP1, SYBU, SYCE1L, SYCE2, SYCE3, SYCN, SYDE2, SYF2, SYMPK, SYNC, SYNE1, SYNGAP1,
SYNGR2, SYNPO2, SYNPR, SYPL1, SYS1, SYS1-DBNDD2, SYT1, SYT11, SYT17, SYT2, SYT5, SYT7, SYT9, SYTL1, SZRD1, SZT2, TAB1, TAB3, TACC2, TACC3, TACO1, TADA3, TAF10, TAF12, TAF1A,
TAF2, TAF3, TAF4B, TAF6, TAF6L, TAF8, TAF9, TAF9B, TAFA2, TAGLN2, TAMALIN, TAMM41, TANGO2, TANK, TAOK1, TAOK2, TARDBP, TARS1, TARS2, TAS1R1, TASOR, TATDN2, TATDN3, TBC1D10A, TBC1D14,
TBC1D15, TBC1D17, TBC1D2, TBC1D22B, TBC1D2B, TBC1D31, TBC1D4, TBC1D8, TBC1D8B, TBCA, TBCC, TBCCD1, TBCD, TBKBP1, TBL1X, TBL3, TBP, TBPL1, TBX18, TBXA2R, TBXAS1, TCAF1, TCAP, TCEA1, TCEA2,
TCEANC2, TCERG1, TCF12, TCF25, TCF3, TCF4, TCF7, TCF7L1, TCF7L2, TCFL5, TCN2, TCOF1, TCP11L2, TCTA, TCTN1, TCTN2, TCTN3, TDG, TDP1, TDP2, TDRKH, TEC, TECPR1, TECPR2, TECR,
TEDC1, TEDC2, TEF, TEFM, TEKT2, TENT4A, TENT4B, TENT5B, TENT5C, TEP1, TEPSIN, TERF2, TERF2IP, TERT, TESC, TESK2, TESMIN, TEX10, TEX261, TEX38, TFAP2A, TFAP2C, TFAP4, TFB1M, TFDP2,
TFE3, TFEB, TFF1, TFF2, TFIP11, TFPT, TFR2, TFRC, TGDS, TGFB1, TGFBR2, TGFBR3, TGIF1, TGIF2, TGM2, TGM4, TGOLN2, TGS1, THAP1, THAP11, THAP12, THAP2, THAP3, THAP4, THAP5,
THAP6, THAP7, THAP8, THBD, THEM4, THG1L, THNSL1, THOC2, THOC5, THOC6, THOC7, THOP1, THUMPD1, THUMPD3, THYN1, TIAL1, TIAM1, TIAM2, TICAM1, TICAM2, TIFA, TIGD3, TIGD4, TIGD7, TIMCC,
TIMELESS, TIMM10, TIMM10B, TIMM17A, TIMM29, TIMM44, TIMM50, TIMMDC1, TIMP1, TIMP2, TIMP3, TINF2, TIPARP, TIPE1, TIPIN, TIPRL, TJAP1, TJP3, TK1, TK2, TLCD3A, TLE1, TLE2, TLE4, TLE6,
TLK1, TLK2, TLL2, TLN1, TLNRD1, TLR2, TLR5, TLX1, TM2D1, TM2D2, TM9SF1, TM9SF2, TM9SF4, TMA7, TMBIM6, TMCC1, TMCC2, TMCO6, TMED1, TMED10, TMED5, TMED7, TMEM100, TMEM101, TMEM102,
TMEM106C, TMEM11, TMEM115, TMEM116, TMEM121, TMEM121B, TMEM123, TMEM126A, TMEM126B, TMEM127, TMEM128, TMEM129, TMEM130, TMEM131, TMEM134, TMEM135, TMEM144, TMEM14B, TMEM14C, TMEM150A, TMEM160, TMEM161B, TMEM164, TMEM168, TMEM170A,
TMEM170B, TMEM179B, TMEM181, TMEM184B, TMEM184C, TMEM185A, TMEM185B, TMEM187, TMEM191C, TMEM192, TMEM198, TMEM200B, TMEM201, TMEM203, TMEM208, TMEM209, TMEM217, TMEM222, TMEM223, TMEM229A, TMEM234, TMEM242, TMEM245, TMEM248, TMEM25,
TMEM250, TMEM253, TMEM254, TMEM255B, TMEM256, TMEM256-PLSCR3, TMEM259, TMEM26, TMEM33, TMEM35B, TMEM37, TMEM39A, TMEM39B, TMEM41A, TMEM41B, TMEM44, TMEM45A, TMEM47, TMEM50A, TMEM52, TMEM59, TMEM59L, TMEM60, TMEM64, TMEM65,
TMEM68, TMEM69, TMEM70, TMEM74B, TMEM86A, TMEM87A, TMEM87B, TMEM9, TMEM91, TMEM92, TMEM94, TMEM97, TMEM9B, TMLHE, TMOD2, TMPO, TMSB15A, TMSB15B, TMT1B, TMTC3, TMTC4, TMUB1, TMX1, TMX2, TMX4,
TNC, TNF, TNFAIP1, TNFAIP2, TNFAIP8, TNFRSF10B, TNFRSF10D, TNFRSF1A, TNFRSF21, TNFSF13, TNFSF9, TNIK, TNIP1, TNK2, TNKS, TNNC1, TNNC2, TNNI3, TNNI3K, TNNT1, TNPO1, TNPO2, TNRC6B, TNRC6C, TNS1,
TNS2, TOB2, TOE1, TOM1L2, TOMM22, TOMM34, TOMM40L, TOMM6, TOP2A, TOP2B, TOP3A, TOP3B, TOP6BL, TOR1A, TOR1AIP2, TOR1B, TOR2A, TOX4, TP53, TP53BP1, TP73, TPBGL, TPCN2, TPGS2, TPK1,
TPM2, TPM4, TPMT, TPP1, TPP2, TPPP3, TPR, TPRA1, TPRG1L, TPRKB, TPRN, TPST2, TPT1, TRA, TRA2B, TRABD, TRABD2B, TRADD, TRAF2, TRAF6, TRAFD1, TRAIP, TRAK2, TRAPPC10, TRAPPC11,
TRAPPC14, TRAPPC2, TRAPPC2B, TRAPPC2L, TRAPPC3, TRAPPC8, TRAPPC9, TRAV12-2, TRDMT1, TREX1, TREX2, TRIB3, TRIM11, TRIM14, TRIM21, TRIM24, TRIM25, TRIM27, TRIM32, TRIM35, TRIM36, TRIM37, TRIM39, TRIM41, TRIO,
TRIP10, TRIP12, TRIP13, TRIP4, TRMT1, TRMT10C, TRMT13, TRMT1L, TRMT2A, TRMT5, TRMT9B, TRNAU1AP, TRNT1, TROAP, TRPA1, TRPM4, TRUB1, TSC1, TSC22D1, TSC22D3, TSC22D4, TSEN34, TSFM, TSGA10, TSHZ3,
TSKU, TSLIG2, TSLIG3A, TSLIG3C, TSLP, TSN, TSNAXIP1, TSPAN13, TSPAN31, TSPAN9, TSPYL2, TSSC4, TSSK3, TSSK6, TST, TSTD2, TTBK1, TTC1, TTC12, TTC13, TTC21B, TTC23, TTC23L, TTC29, TTC3,
TTC31, TTC32, TTC33, TTC38, TTC4, TTC5, TTC6, TTC7A, TTC9C, TTK, TTLL11, TTLL12, TTLL4, TTLL6, TTPAL, TTYH2, TTYH3, TUB, TUBA4A, TUBB2A, TUBB4A, TUBB4B, TUBG2, TUBGCP2, TUFM,
TUFT1, TUSC1, TUSC2, TUT4, TUT7, TVP23B, TWIST1, TWSG1, TXLNA, TXNDC11, TXNDC12, TXNDC16, TXNDC17, TXNDC5, TXNL1, TXNL4A, TXNL4B, TXNRD1, TYK2, TYMP, TYW1B, TZMP1, U2SURP, UACA, UAP1,
UBA1, UBA3, UBA52, UBA6, UBALD1, UBALD2, UBAP2L, UBC, UBE2B, UBE2C, UBE2D1, UBE2D3, UBE2E1, UBE2F, UBE2F-SCLY, UBE2G1, UBE2H, UBE2I, UBE2L3, UBE2L5, UBE2O, UBE2Q2, UBE2R2, UBE2V1, UBE2Z,
UBE3C, UBE4A, UBFD1, UBL4A, UBL5, UBL7, UBOX5, UBP1, UBQLN4, UBR1, UBR3, UBR5, UBTD1, UBTF, UCK1, UCKL1, UEVLD, UFC1, UFD1, UFM1, UFSP2, UGDH, UGP2, UGT3A2, UGT8,
UHRF2, UIMC1, ULBP1, ULBP2, ULBP3, ULK1, ULK3, ULK4, UNC119B, UNC13B, UNC45A, UNC5A, UNC5B, UNC5CL, UNC93B1, UNKL, UPF2, UPF3A, UPK3B, UPP2, UPRT, UQCC2, UQCC5, UQCC6, UQCR10,
UQCR11, UQCRC2, UQCRQ, URB1, URB2, URGCP, URGCP-MRPS24, URI1, URM1, UROD, UROS, USE1, USF1, USF2, USH1G, USO1, USP1, USP12, USP15, USP19, USP2, USP20, USP21, USP22, USP24,
USP27X, USP3, USP30, USP31, USP33, USP34, USP36, USP37, USP39, USP40, USP43, USP5, USP51, USP8, USPL1, UST, UTP14A, UTP15, UTP18, UTP20, UTP23, UTP6, UTRN, UVRAG, UVSSA,
UXT, VAC14, VAMP1, VAMP2, VAMP3, VAMP4, VAMP7, VAMP8, VANGL1, VANGL2, VAPA, VAPB, VARS1, VARS2, VASN, VAT1, VAX2, VCAN, VCF1, VCL, VCP, VCPIP1, VCPKMT, VEGFA, VEGFB,
VGLL4, VHL, VIPR1, VKORC1L1, VLDLR, VMA12, VMAC, VMP1, VOPP1, VPS11, VPS13A, VPS16, VPS18, VPS26A, VPS26C, VPS28, VPS37A, VPS37D, VPS4B, VPS50, VPS51, VPS52, VRK1, VRK2, VRK3,
VSIG10, VSTM2L, VTI1B, VWA1, VWA7, WAPL, WARS2, WASF3, WASHC2A, WASHC2C, WASHC3, WASHC5, WBP1L, WDCP, WDFY2, WDFY3, WDHD1, WDR11, WDR13, WDR18, WDR19, WDR20, WDR24, WDR27, WDR31,
WDR36, WDR37, WDR43, WDR45, WDR46, WDR47, WDR53, WDR6, WDR62, WDR70, WDR73, WDR76, WDR81, WDR82, WDR83, WDR90, WDR93, WDTC1, WEE1, WFS1, WHAMM, WHRN, WIPF2, WIPI1, WIPI2,
WNT10A, WNT9A, WNT9B, WRAP53, WRAP73, WRN, WRNIP1, WWC1, WWC2, WWOX, WWP1, WWP2, WWTR1, XAB2, XKR4, XKR6, XKR7, XPNPEP3, XPO6, XPOT, XPR1, XRCC3, XRN1, XRRA1, XXYLT1,
XYLB, XYLT1, XYLT2, YAF2, YAP1, YARS1, YBEY, YBX2, YDJC, YEATS2, YEATS4, YES1, YIPF2, YIPF3, YIPF5, YJU2, YJU2B, YKT6, YME1L1, YOD1, YTHDC1, YWHAB, YWHAG, YWHAQ, YWHAZ,
YY1, ZBED11, ZBTB14, ZBTB16, ZBTB18, ZBTB20, ZBTB21, ZBTB22, ZBTB26, ZBTB34, ZBTB35, ZBTB37, ZBTB4, ZBTB41, ZBTB43, ZBTB44, ZBTB48, ZBTB49, ZBTB5, ZBTB7A, ZBTB9, ZC2HC1A, ZC2HC1C, ZC3H10, ZC3H13,
ZC3H18, ZC3H4, ZC3H7B, ZC3HC1, ZCCHC17, ZCCHC2, ZCCHC24, ZCCHC4, ZCCHC7, ZCRB1, ZDBF2, ZDHHC1, ZDHHC12, ZDHHC13, ZDHHC14, ZDHHC2, ZDHHC20, ZDHHC23, ZDHHC24, ZDHHC3, ZDHHC4, ZDHHC8, ZEB1, ZFAND1, ZFAND6,
ZFC3H1, ZFP14, ZFP28, ZFP36, ZFP62, ZFP64, ZFP82, ZFP90, ZFPL1, ZFPM1, ZFTRAF1, ZFYVE1, ZFYVE19, ZFYVE21, ZFYVE26, ZFYVE28, ZHX1, ZHX1-C8orf76, ZHX3, ZKSCAN2, ZKSCAN3, ZKSCAN5, ZKSCAN8, ZMAT1, ZMAT2,
ZMAT5, ZMPSTE24, ZMYM2, ZMYM4, ZMYM6, ZMYND12, ZNF10, ZNF100, ZNF112, ZNF133, ZNF134, ZNF136, ZNF14, ZNF140, ZNF142, ZNF143, ZNF148, ZNF16, ZNF160, ZNF169, ZNF174, ZNF175, ZNF18, ZNF181, ZNF184,
ZNF189, ZNF195, ZNF2, ZNF200, ZNF205, ZNF211, ZNF214, ZNF219, ZNF221, ZNF223, ZNF226, ZNF227, ZNF229, ZNF230, ZNF235, ZNF239, ZNF24, ZNF248, ZNF250, ZNF251, ZNF254, ZNF256, ZNF26, ZNF260, ZNF264,
ZNF267, ZNF273, ZNF275, ZNF277, ZNF28, ZNF280D, ZNF281, ZNF282, ZNF284, ZNF285, ZNF286A, ZNF296, ZNF304, ZNF318, ZNF32, ZNF320, ZNF321P, ZNF326, ZNF333, ZNF335, ZNF345, ZNF350, ZNF354A, ZNF354B, ZNF354C,
ZNF384, ZNF391, ZNF394, ZNF396, ZNF397, ZNF398, ZNF408, ZNF41, ZNF414, ZNF417, ZNF425, ZNF426, ZNF430, ZNF431, ZNF432, ZNF433, ZNF438, ZNF44, ZNF440, ZNF441, ZNF444, ZNF45, ZNF451, ZNF460, ZNF467,
ZNF468, ZNF470, ZNF473, ZNF48, ZNF485, ZNF486, ZNF488, ZNF500, ZNF501, ZNF506, ZNF507, ZNF511, ZNF511-PRAP1, ZNF512, ZNF514, ZNF519, ZNF524, ZNF525, ZNF526, ZNF527, ZNF529, ZNF540, ZNF543, ZNF547, ZNF550,
ZNF552, ZNF554, ZNF557, ZNF558, ZNF562, ZNF563, ZNF564, ZNF567, ZNF569, ZNF57, ZNF570, ZNF577, ZNF578, ZNF580, ZNF581, ZNF584, ZNF585A, ZNF585B, ZNF593, ZNF596, ZNF597, ZNF598, ZNF599, ZNF600, ZNF606,
ZNF610, ZNF611, ZNF613, ZNF614, ZNF615, ZNF621, ZNF625, ZNF625-ZNF20, ZNF628, ZNF629, ZNF638, ZNF639, ZNF646, ZNF653, ZNF654, ZNF66, ZNF667, ZNF668, ZNF669, ZNF672, ZNF674, ZNF677, ZNF682, ZNF687, ZNF688,
ZNF689, ZNF696, ZNF697, ZNF699, ZNF70, ZNF700, ZNF701, ZNF703, ZNF706, ZNF708, ZNF709, ZNF71, ZNF717, ZNF721, ZNF726, ZNF736, ZNF749, ZNF75A, ZNF76, ZNF761, ZNF764, ZNF765, ZNF766, ZNF772, ZNF773,
ZNF775, ZNF776, ZNF782, ZNF784, ZNF786, ZNF787, ZNF789, ZNF790, ZNF792, ZNF805, ZNF808, ZNF813, ZNF816, ZNF821, ZNF823, ZNF83, ZNF839, ZNF84, ZNF841, ZNF845, ZNF846, ZNF860, ZNF865, ZNF875, ZNF878,
ZNF891, ZNF91, ZNG1B, ZNHIT1, ZNHIT2, ZNRD2, ZNRF1, ZNRF2, ZNRF3, ZP3, ZPR1, ZRSR2, ZSCAN10, ZSCAN2, ZSCAN20, ZSCAN21, ZSCAN30, ZSCAN31, ZSCAN32, ZSCAN5A, ZSCAN9, ZSWIM4, ZSWIM8, ZSWIM9, ZWILCH,
ZYG11A, ZYX, ZZEF1
